2-dehydro-3-deoxy-L-arabinonate dehydratase activity
Pseudomonas aeruginosa PAO1, Gene Ontology annotations

Catalysis of the reaction: 2-dehydro-3-deoxy-L-arabinonate = 2,5-dioxopentanoate + H2O.

Identifier: GO:0047449
Parent terms: is a hydro-lyase activity
Aspect: molecular function
Evidence codes: IDA direct assay; IEA electronic annotation

Genes annotated directly (1):
- PA2216 (hypothetical protein): enables, IDA PMID:24831290; IEA
